Organism: Homo sapiens
Source: miEAA, miRWalk GO mature

microRNAs (15):
hsa-miR-1-3p hsa-miR-103a-3p hsa-miR-124-3p hsa-miR-125b-5p hsa-miR-128-3p hsa-miR-155-5p hsa-miR-16-5p hsa-miR-21-5p hsa-miR-23b-3p hsa-miR-32-5p hsa-miR-324-5p hsa-miR-335-5p hsa-miR-340-5p hsa-miR-3943 hsa-miR-424-5p

microRNA set: GO0031088 platelet dense granule membrane
